# chemical compound accumulation: increased (L-saccharopine)

Organism: Saccharomyces cerevisiae S288C
Source: Saccharomyces Genome Database phenotype annotations

Genes whose perturbation gives this phenotype (1):
- SYM1 (ethanol metabolism protein): null, classical genetics, increase in the cytoplasmic levels of saccharopine, a lysine biosynthesis intermediate PMID:36899826

Parent terms: is a chemical compound accumulation: increased
